Set: Maple Syrup Urine Disease
Species: Homo sapiens
Database: Harmonizome dataset Reactome Pathways 2024
Description: An organic acidemia that is caused by a deficiency of decarboxylase leading to high concentrations of valine, leucine, isoleucine, and alloisoleucine in the blood, urine, and cerebrospinal fluid and characterized by an odor of maple syrup to the urine, vomiting, hypertonicity, severe mental retardation, seizures, and eventually death unless the condition is treated with dietary measures. (Human Disease Ontology, DOID_9269)
Link: https://reactome.org/PathwayBrowser/#/R-HSA-9865114
Set type: pathway
Association: protein-pathway associations from curated pathways
Measurement: association by literature curation

Genes (5):
BCKDHB, PPM1K, BCKDHA, DBT, DLD
